# increased pancreatic alpha cell mass

Organism: Mus musculus
Source: Mouse Genome Informatics, Mammalian Phenotype annotations of single-gene genotypes

greater total physical bulk or volume of a pancreatic alpha cell compared to the normal state

Genes whose perturbation gives this phenotype (5):
- Pcsk2 (proprotein convertase subtilisin/kexin type 2): Pcsk2<tm1Dfs>/Pcsk2<tm1Dfs> PMID:9192619
- Slc2a2 (solute carrier family 2 (facilitated glucose transporter), member 2): Slc2a2<tm1Thor>/Slc2a2<tm1Thor> PMID:9354799
- Gcgr (glucagon receptor): Gcgr<tm1Mjch>/Gcgr<tm1Mjch> PMID:23160527
- Ripply3 (ripply transcriptional repressor 3): Ripply3<tm1Sjt>/Ripply3<tm1Sjt> PMID:25053427
- Gdf11 (growth differentiation factor 11): Gdf11<tm1Sjl>/Gdf11<tm1Sjl> PMID:15548585; Gdf11<tm1Sjl>/Gdf11<+> PMID:15548585

Identifier: MP:0030589
Synonyms: increased glucagon-secreting cell mass; increased pancreatic A cell mass
Parent terms: is a abnormal pancreatic alpha cell mass
